Disease: congenital disorder of glycosylation type IIq
Species: Mus musculus
Database: Alliance of Genome Resources disease annotations
Description: A congenital disorder of glycosylation type II that has material basis in an autosomal recessive mutation of the COG2 gene on chromosome 1q42.2.
Identifier: DOID:0070269
Synonyms: CDG2Q; CDG IIq; CDGIIq; COG2-CDG; COG2-related congenital disorder of glycosylation; congenital disorder of glycosylation type 2Q
Parent terms: is a congenital disorder of glycosylation type II; is a autosomal recessive disease
Evidence codes: IEA electronic annotation

Associated genes (1):
- Cog2 (component of oligomeric golgi complex 2): implicated via orthology, IEA based on COG2 (Hsa)
